ligand-gated channel activity
Gallus gallus, Gene Ontology annotations

Enables the transmembrane transfer of a solute by a channel that opens when a specific ligand has been bound by the channel complex or one of its constituent parts.

Identifier: GO:0022834
Parent terms: is a gated channel activity
Child terms with annotated genes: ligand-gated monoatomic ion channel activity (148); transmitter-gated channel activity (53); monoatomic ion-gated channel activity (19); ATP-gated ion channel activity (8); intracellularly calcium-gated channel activity (12)
Aspect: molecular function
Evidence codes: IEA electronic annotation

Genes annotated directly (2):
- BEST1 (bestrophin 1): enables, IEA
- KCNK7 (potassium two pore domain channel subfamily K member 7): enables, IEA

Further genes annotated to more specific terms (146):
A0A8V0Y8D1, A0A8V0ZJZ3, A0A8V0ZXX8, ANO1, ANO10, ANO4, ANO6, ANO8, ANO9, ANXA6, AQP1, ASIC1, ASIC1L, ASIC2, ASIC4, ASIC5, BEST3, BEST4, BNIP1, CALHM1, CATSPER4, CFTR, CHRNA1, CHRNA10, CHRNA2,
CHRNA3, CHRNA4, CHRNA5, CHRNA6, CHRNA7, CHRNA8, CHRNA9, CHRNB1, CHRNB2, CHRNB3, CHRNB4, CHRND, CHRNG, CLCA2, CNGA1, CNGA2, CNGA3, CNGA4, GABRA1, GABRA2, GABRA3, GABRA4, GABRA5, GABRA6, GABRB2,
GABRB3, GABRD, GABRE, GABRG1, GABRG2, GABRG3, GABRP, GABRQ, GABRR1, GABRR2, GABRR3, GLRA1, GLRA2, GLRA3, GLRA4, GLRB, GRIA1, GRIA2, GRIA3, GRIA4, GRID1, GRID2, GRIK1, GRIK2, GRIK3,
GRIK4, GRIN1, GRIN2A, GRIN2B, GRIN2C, GRIN3A, GRIN3B, HCN1, HCN2, HCN4, HTR3A, HTR3AL, ITPR1, ITPR2, ITPR3, KBP, KCNE2, KCNH2, KCNH6, KCNJ1, KCNJ11, KCNJ12, KCNJ13, KCNJ15, KCNJ16,
KCNJ2, KCNJ3, KCNJ4, KCNJ5, KCNJ6, KCNJ8, KCNK18, KCNMA1, KCNMB1, KCNMB2, KCNMB4, KCNN1, KCNN2, KCNN3, KCNT1, KCNT2, LOC101748756, LOC428244, LOC428967, LOC429785, MCOLN1, MCOLN2, P2RX1, P2RX2, P2RX3,
P2RX4, P2RX5, P2RX6, P2RX7, PACC1, PKD2L1, RYR2, RYR3, SCNN1A, SCNN1B, SCNN1D, SCNN1G, TMEM63A, TMEM63B, TMEM63C, TPCN2, TRPA1, TRPM2, TRPM5, TRPV1, TTYH3
